neuronal ceroid lipofuscinosis 2
Rattus norvegicus, Rat Genome Database disease ontology annotations

A neuronal ceroid lipofuscinosis that is characterized by 'curvilinear' profile lipopigment pattern and has material basis in homozygous or compound heterozygous mutation in the TPP1 gene on chromosome 11p15.

Identifier: DOID:0110726
Synonyms: CLN2; Jansky-Bielschowsky disease; neuronal ceroid lipofuscinosis 2 variable age at onset; neuronal ceroid lipofuscinosis type 2
Parent terms: is a autosomal recessive disease; is a neuronal ceroid lipofuscinosis
Evidence codes: ISO sequence orthology; ISS sequence or structural similarity

Genes annotated directly (2):
- Mfsd8 (major facilitator superfamily domain containing 8): ISO from ClinVar PMID:16199547
- Tpp1 (tripeptidyl peptidase 1): ISO from CTD; ISO from OMIM; ISO from ClinVar PMID:10330339; 1 more
